GOMF_ENZYME_REGULATOR_ACTIVITY
Homo sapiens, MSigDB 2026.2.Hs, GO molecular function

enzyme regulator activity

Exact source: GO:0030234

Members (1441):
A2M, A2ML1, ABCA2, ABCE1, ABHD5, ABI1, ABL1, ABL2, ABR, ACAP1, ACAP2, ACAP3, ACBD6, ACD, ACTB, ACTR5, ACVR2B, ADAP1, ADAP2, ADGRB3, ADGRV1, ADIPOQ, ADRM1, AFAP1L2, AGAP1,
AGAP11, AGAP2, AGAP3, AGAP4, AGAP5, AGAP6, AGAP7P, AGAP9, AGFG1, AGFG2, AGRN, AGT, AHCYL1, AHSG, AIM2, AJUBA, AKAP13, AKT1, AKT1S1, ALDH1A1, ALK, ALKAL1, ALKAL2, ALOX5AP, ALS2,
ALS2CL, AMBP, AMBRA1, ANGPT4, ANGPTL3, ANGPTL4, ANKLE2, ANKRD27, ANKRD28, ANKRD42, ANKRD54, ANOS1, ANP32E, ANXA1, ANXA2, ANXA2P2, ANXA3, ANXA4, ANXA5, ANXA8, APAF1, APBA3, APC, APH1A, APH1B,
APLP2, APOA1, APOA2, APOA4, APOA5, APOC1, APOC2, APOC3, APOE, APOH, APP, ARAP1, ARAP2, AREG, ARF4, ARFGAP1, ARFGAP2, ARFGAP3, ARFGEF1, ARFGEF2, ARFGEF3, ARHGAP1, ARHGAP10, ARHGAP11A, ARHGAP11B,
ARHGAP12, ARHGAP15, ARHGAP17, ARHGAP18, ARHGAP19, ARHGAP20, ARHGAP21, ARHGAP22, ARHGAP23, ARHGAP24, ARHGAP25, ARHGAP26, ARHGAP27, ARHGAP28, ARHGAP29, ARHGAP30, ARHGAP31, ARHGAP32, ARHGAP33, ARHGAP35, ARHGAP36, ARHGAP39, ARHGAP4, ARHGAP40, ARHGAP42,
ARHGAP44, ARHGAP45, ARHGAP5, ARHGAP5-AS1, ARHGAP6, ARHGAP8, ARHGAP9, ARHGDIA, ARHGDIB, ARHGDIG, ARHGEF1, ARHGEF10, ARHGEF10L, ARHGEF11, ARHGEF12, ARHGEF15, ARHGEF16, ARHGEF17, ARHGEF18, ARHGEF19, ARHGEF2, ARHGEF25, ARHGEF26, ARHGEF28, ARHGEF3,
ARHGEF33, ARHGEF37, ARHGEF38, ARHGEF39, ARHGEF4, ARHGEF40, ARHGEF5, ARHGEF6, ARHGEF7, ARHGEF9, ARL1, ARL2BP, ARPP19, ARRB1, ASAP1, ASAP2, ASAP3, ASPSCR1, ATAD3A, ATG13, ATG14, ATP2A3, ATP2B4, ATP5IF1, ATP6AP1,
ATP6V0C, ATP6V0D1, ATP6V1A, ATP6V1D, ATP6V1E1, ATP6V1H, AXIN1, AZIN1, AZIN2, B3GAT3, BAD, BAG1, BAG2, BAG3, BAG4, BAG5, BCAR3, BCAS3, BCCIP, BCL10, BCL2L13, BCR, BEX3, BID, BIN1,
BIRC2, BIRC3, BIRC5, BIRC6, BIRC7, BIRC8, BMI1, BMP2, BMP2K, BNIP2, BOD1, BRAT1, BRCC3, BRPF1, BRSK2, BSN, BST2, BTC, BTK, BTRC, C1QBP, C3, C3P1, C4A, C4B,
C5, C9orf72, CAB39, CAB39L, CABIN1, CABP1, CALM1, CALM2, CALM3, CALML4, CALML5, CALML6, CAMK2N1, CAMK2N2, CAPN2, CARD16, CARD8, CASP1, CASP3, CASP8, CASP8AP2, CASP9, CAST, CAV1, CBX8,
CCAR2, CCDC88A, CCDC88C, CCKBR, CCL3, CCL5, CCL8, CCNA1, CCNA2, CCNB1, CCNB2, CCNB3, CCNC, CCND1, CCND2, CCND3, CCNE1, CCNE2, CCNF, CCNG1, CCNG2, CCNH, CCNI, CCNI2, CCNJ,
CCNJL, CCNK, CCNL1, CCNL2, CCNO, CCNP, CCNQ, CCNT1, CCNT2, CCNY, CCNYL1, CCNYL1B, CCNYL2, CCZ1, CCZ1B, CD109, CD24, CD27, CD33, CD40LG, CD83, CDC20, CDC20B, CDC37, CDC42EP2,
CDC42SE1, CDCA2, CDK4, CDK5R1, CDK5R2, CDKN1A, CDKN1B, CDKN1C, CDKN2A, CDKN2B, CDKN2C, CDKN2D, CEP43, CFLAR, CHM, CHML, CHN1, CHN2, CIB1, CIMAP3, CIP2A, CIT, CKS1B, CKS2, CLPS,
CLPSL1, CLPSL2, CLPX, CLSTN3, CNEP1R1, CNOT12, CNPPD1, COL28A1, COL4A3, COL6A3, COL7A1, COQ8A, COQ9, COX17, COX6A1, COX6A2, COXFA4L2, CP, CPAMD8, CPEB2, CPN2, CRB2, CRIM1, CRY2, CSN2,
CSNK2B, CST1, CST11, CST2, CST3, CST4, CST5, CST6, CST7, CST8, CST9L, CST9LP1, CSTA, CSTB, CSTL1, CTNND1, CTSA, CTSC, CTSH, CWF19L1, CXCL1, CXCL10, CYTH1, CYTH2, CYTH3,
CYTH4, DAB2IP, DAD1, DAXX, DAZAP2, DBF4, DBF4B, DBNL, DCP1A, DCP1B, DDAH1, DDOST, DDX21, DDX3X, DEF6, DELE1, DENND10, DENND1A, DENND1B, DENND1C, DENND2A, DENND2B, DENND2C, DENND2D, DENND3,
DENND4A, DENND4B, DENND4C, DENND5A, DENND5B, DENND6A, DENND6B, DEPDC5, DEPTOR, DFFA, DGKI, DGKQ, DIS3, DLC1, DMPK, DMWD, DNAJC3, DNM1L, DNMBP, DNMT3L, DOCK1, DOCK10, DOCK11, DOCK2, DOCK3,
DOCK4, DOCK5, DOCK6, DOCK7, DOCK8, DOCK9, DPM2, DPM3, DTX3L, DUS2, DUSP19, DUSP22, DUSP3, DYNLL1, EBAG9, ECSIT, ECT2, ECT2L, EED, EEF1A1, EEF1B2, EEF1D, EFCAB11, EFNA5, EGF,
EGFR, EGLN1, EIF2AK2, EIF2B1, EIF2B2, EIF2B3, EIF2B4, EIF2B5, EIF5, ELMO1, ELMOD1, ELMOD2, ENSA, ENTREP1, EPO, EPPIN, EPS8L1, EPS8L2, EPS8L3, ERBB3, ERCC5, ERCC6, EREG, ERRFI1, ESR1,
ETAA1, ETFRF1, EVI5, EVI5L, EXPH5, EZHIP, FABP4, FAF1, FAF2, FAM13A, FAM13B, FAM20A, FAM47E, FARP1, FARP2, FBLN1, FBXO43, FBXO5, FBXO8, FBXW7, FERMT2, FETUB, FGD1, FGD2, FGD3,
FGD4, FGD5, FGD6, FLCN, FLT3, FN1, FNIP1, FNTA, FNTB, FOXL2, FRS2, FRY, FURIN, FXN, FYN, FZR1, GAPDH, GAPVD1, GARNL3, GAS6, GBF1, GBP2, GBP5, GCGR, GCHFR,
GCKR, GCLM, GCN1, GDI1, GDI2, GHR, GHRL, GIT1, GIT2, GLMN, GM2A, GMFB, GMFG, GMIP, GMPPA, GNA12, GNA13, GNAI1, GNAQ, GNAS, GNAZ, GNB1, GNB5, GNGT1, GOPC,
GPC3, GPIHBP1, GPR158, GPRC5A, GPRC5B, GPRC5C, GPRC5D, GPS1, GPS2, GPSM1, GPSM2, GPSM3, GRB2, GREM1, GRIPAP1, GRM5, GRM7, GRPEL1, GRPEL2, GRTP1, GSKIP, GSTP1, GTF2F1, GUCA1A, GUCA1ANB-GUCA1A,
GUCA1B, GUCA1C, GUCA2A, GUCA2B, HACD3, HBEGF, HDAC6, HERC1, HERC2, HEXIM1, HEXIM2, HMGB1, HMGCR, HMSD, HOPX, HPS1, HPS4, HRAS, HRG, HSP90AA1, HSP90AB1, HSP90B1, HSPA4, HSPA4L, HSPA5,
HSPB1, HSPB2, HSPBP1, HSPD1, HSPH1, HTR2A, HTR2B, HTRA2, HYAL2, HYOU1, IBTK, IFIT1, IGBP1, IGBP1C, IGF2, IGFBP3, IL2, IL6ST, INCA1, ING2, INKA1, INKA2, INSR, IPO5, IPO7,
IQGAP1, IQGAP2, IQGAP3, IQSEC1, IQSEC2, IQSEC3, IRGM, IRS2, ITGA1, ITGB1BP1, ITIH1, ITIH2, ITIH3, ITIH4, ITIH5, ITIH6, ITPRIP, ITSN1, ITSN2, JUN, KALRN, KAT2B, KATNB1, KDM5A, KIAA1755,
KIDINS220, KLF4, KNDC1, KNG1, KRIT1, KRTCAP2, LAMTOR1, LAMTOR2, LAMTOR3, LAMTOR4, LAMTOR5, LARS1, LCK, LCN1, LGALS3, LGMN, LILRB4, LIMK1, LLGL1, LLGL2, LMTK2, LPA, LRCOL1, LRP6, LRRK2,
LTC4S, LTF, LTK, LXN, MACROH2A1, MADD, MAL, MALT1, MANSC4, MAP2K1, MAP2K2, MAP3K12, MAP3K13, MAP3K20, MAPK12, MAPK7, MAPK8, MAPK8IP1, MAPK8IP2, MAPRE3, MAPT, MARK2, MAT2B, MBIP, MCF2,
MCF2L, MCF2L2, MCRS1, MDM4, MEN1, MGAT5, MGST2, MIA2, MID1IP1, MIMS1, MLDHR, MLH1, MLST8, MMP15, MMP16, MMP17, MMP24, MNAT1, MOB1A, MOB1B, MOB2, MOB3A, MOB3B, MOB3C, MON1A,
MON1B, MON2, MRLN, MSH2, MT3, MTCP1, MTMR12, MTMR9, MTSS2, MYCBP2, MYO9A, MYO9B, MYOZ1, NAA15, NAA16, NAA25, NAIP, NANOS1, NANOS2, NANOS3, NAP1L2, NBN, NCF1, NCF1B, NCF1C,
NCF2, NCF4, NCK1, NCKAP1L, NCOR2, NCS1, NCSTN, NDUFA13, NEK9, NELFA, NELFB, NELFCD, NELFE, NET1, NF1, NGB, NGEF, NGF, NHERF4, NKX3-1, NLRC4, NLRP1, NLRP12, NLRP3, NLRP7,
NOD1, NOL3, NOLC1, NOS1AP, NOTCH1, NOXA1, NOXO1, NPM1, NPRL2, NRDC, NRG1, NRG3, NRP1, NSMAF, NUCB1, NUCB2, NUPR1, OAZ1, OAZ2, OAZ3, OBSCN, OCRL, ODC1, OPHN1, OPRPN,
OTUB1, OVOS1P, P2RY12, PABIR1, PABIR2, PABIR3, PAK1IP1, PAK2, PAPLN, PARK7, PARP1, PARP16, PARP6, PARP8, PARP9, PARVA, PCNA, PCOLCE, PCOLCE2, PCP2, PCSK1N, PCSK5, PDC, PDCD5, PDE6D,
PDE6G, PDE6H, PDE8A, PDGFB, PDGFRA, PDGFRB, PDPK1, PEX12, PFN1, PHACTR4, PHPT1, PI3, PIF1, PIK3CA, PIK3IP1, PIK3R1, PIK3R2, PIK3R3, PIK3R5, PIK3R6, PIM1, PIN1, PINK1, PINLYP, PINX1,
PITRM1, PJA2, PKIA, PKIB, PKIG, PLA2R1, PLAA, PLAUR, PLCB1, PLCD4, PLCE1, PLCG1, PLEK, PLEKHG1, PLEKHG2, PLEKHG3, PLEKHG4, PLEKHG4B, PLEKHG5, PLEKHG6, PLEKHG7, PLN, PLXNB1, POLD2, POLG2,
POR, POT1, PPEF2, PPIF, PPME1, PPP1R10, PPP1R11, PPP1R12A, PPP1R12B, PPP1R12C, PPP1R14A, PPP1R14B, PPP1R14C, PPP1R14D, PPP1R15A, PPP1R15B, PPP1R16A, PPP1R16B, PPP1R17, PPP1R1A, PPP1R1B, PPP1R1C, PPP1R2, PPP1R26, PPP1R2B,
PPP1R2C, PPP1R2P1, PPP1R3B, PPP1R7, PPP1R8, PPP1R9B, PPP2R1A, PPP2R1B, PPP2R2A, PPP2R2B, PPP2R2C, PPP2R2D, PPP2R3A, PPP2R3B, PPP2R5A, PPP2R5B, PPP2R5C, PPP2R5D, PPP2R5E, PPP3R1, PPP3R2, PPP4R1, PPP4R2, PPP4R3A, PPP4R3B,
PPP4R3C, PPP4R4, PPP5C, PPP6R1, PPP6R2, PPP6R3, PRDM14, PRDX3, PRDX5, PREB, PREX1, PREX2, PRKAG1, PRKAG2, PRKAG3, PRKAR1A, PRKAR1B, PRKAR2A, PRKAR2B, PRKCD, PRKCE, PRKCH, PRKD1, PRKRA, PRKRIP1,
PRNP, PRPSAP1, PRPSAP2, PRR3, PRR5, PRR5L, PRSS22, PSAP, PSD, PSD2, PSD3, PSD4, PSENEN, PSMC3IP, PSMD1, PSMD14, PSMD2, PSMD3, PSME1, PSME2, PSME3, PSME4, PSMF1, PTEN, PTGIR,
PTN, PTP4A2, PTPA, PTPRB, PTPRC, PTTG1, PTTG2, PTTG3P, PYCARD, PYDC1, PZP, QARS1, RAB13, RAB29, RAB3GAP1, RAB3GAP2, RAB3IL1, RAB3IP, RABEP1, RABEP2, RABGAP1, RABGAP1L, RABGEF1, RABIF, RAC2,
RACGAP1, RACK1, RAD50, RAD51AP1, RAF1, RALBP1, RALGAPA1, RALGAPA2, RALGAPB, RALGDS, RALGPS1, RALGPS2, RAMAC, RAMACL, RANBP1, RANBP10, RANBP2, RANGAP1, RANGRF, RAP1A, RAP1GAP, RAP1GAP2, RAP1GDS1, RAPGEF1, RAPGEF2,
RAPGEF3, RAPGEF4, RAPGEF5, RAPGEF6, RAPGEFL1, RARRES1, RASA1, RASA2, RASA3, RASA4, RASA4B, RASAL1, RASAL2, RASAL3, RASGEF1A, RASGEF1B, RASGEF1C, RASGRF1, RASGRF2, RASGRP1, RASGRP2, RASGRP3, RASGRP4, RASIP1, RBCK1,
RCAN1, RCAN2, RCAN3, RCBTB2, RCC1, RCC1L, RCVRN, RD3, RECK, RENBP, RFC1, RGCC, RGL1, RGL2, RGL3, RGL4, RGN, RGP1, RGS1, RGS10, RGS11, RGS12, RGS13, RGS14, RGS16,
RGS17, RGS18, RGS19, RGS2, RGS20, RGS21, RGS3, RGS4, RGS5, RGS6, RGS7, RGS8, RGS9, RHEB, RHEBL1, RHOD, RHOF, RHOH, RHOU, RIC1, RIC8A, RIC8B, RICTOR, RIMS1, RIN1,
RIN2, RIN3, RING1, RINL, RNH1, ROCK2, RP2, RPGR, RPL11, RPL23, RPL37, RPL5, RPLP1, RPS15, RPS20, RPS7, RPTOR, RTKN, RUBCN, RUNDC3A, SAE1, SAG, SAMD15, SAP30BP, SAV1,
SBF1, SBF2, SCG5, SDHAF4, SEC23A, SEC23B, SEC61B, SEPTIN2, SERGEF, SERINC1, SERINC2, SERPINA1, SERPINA10, SERPINA11, SERPINA12, SERPINA2, SERPINA3, SERPINA4, SERPINA5, SERPINA6, SERPINA7, SERPINA9, SERPINB1, SERPINB10, SERPINB11,
SERPINB12, SERPINB13, SERPINB2, SERPINB3, SERPINB4, SERPINB5, SERPINB6, SERPINB7, SERPINB8, SERPINB9, SERPINC1, SERPIND1, SERPINE1, SERPINE2, SERPINE3, SERPINF1, SERPINF2, SERPING1, SERPINH1, SERPINI1, SERPINI2, SESN2, SET, SFN, SFRP2,
SGSM1, SGSM2, SGSM3, SH2D3A, SH2D3C, SH3BP1, SH3BP4, SH3BP5, SH3BP5L, SH3GLB1, SH3PXD2A, SH3PXD2B, SHOC2, SIL1, SIMC1, SIPA1, SIPA1L1, SIPA1L2, SIPA1L3, SIRPA, SIRT1, SKI, SKP1, SLC27A1, SLC38A9,
SLC39A10, SLIT2, SLN, SLPI, SLX4, SMAP1, SMAP2, SMCR8, SMR3A, SMR3B, SNCA, SNCB, SOCS1, SOCS3, SORL1, SOS1, SOS2, SPATA13, SPDYA, SPINK1, SPINK14, SPINK2, SPINK4, SPINK5, SPINK6,
SPINK7, SPINK9, SPINT1, SPINT2, SPINT3, SPINT4, SPOCK1, SPOCK2, SPOCK3, SPP2, SPRED1, SPRED2, SPRY1, SPRY2, SPRY3, SPRY4, SRC, SRGAP1, SRGAP2, SRGAP2B, SRGAP2C, SRGAP3, SSBP1, SSPOP, ST20,
STAP1, STARD13, STARD8, STK11, STK3, STK4, STRADA, STRADB, STRIT1, STX4, STXBP5, STXBP5L, STYX, STYXL1, SUMF2, SUPT4H1, SUPT5H, SUZ12, SVBP, SWAP70, SYDE1, SYDE2, SYNGAP1, TAB1, TAGAP,
TANK, TAOK1, TAOK2, TAOK3, TBC1D1, TBC1D10A, TBC1D10B, TBC1D10C, TBC1D12, TBC1D13, TBC1D14, TBC1D15, TBC1D16, TBC1D17, TBC1D2, TBC1D20, TBC1D21, TBC1D22A, TBC1D22B, TBC1D25, TBC1D26, TBC1D2B, TBC1D3, TBC1D30, TBC1D3B,
TBC1D3C, TBC1D3D, TBC1D3E, TBC1D3F, TBC1D3G, TBC1D3H, TBC1D3I, TBC1D3K, TBC1D3L, TBC1D4, TBC1D5, TBC1D7, TBC1D8, TBC1D8B, TBC1D9, TBC1D9B, TBCC, TBCD, TBCK, TBXA2R, TCL1A, TCL1B, TEN1, TESC, TESK1,
TFPI, TFPI2, TGFB1, TGFBR2, TGM2, THADA, THBS1, THG1L, THY1, TIAM1, TIAM2, TIFAB, TIMELESS, TIMM50, TIMP1, TIMP2, TIMP3, TIMP4, TIPRL, TMBIM6, TMX1, TNFAIP8, TNFSF14, TNK2, TNKS,
TOM1L1, TOPBP1, TP53, TPRN, TPX2, TRAPPC1, TRAPPC10, TRAPPC3, TRAPPC3L, TRAPPC4, TRAPPC9, TREM2, TRIB1, TRIB2, TRIB3, TRIM23, TRIM27, TRIO, TRIR, TRMT112, TSC2, TSFM, TTN, TXNIP, UBE2L3,
UBE2N, UBE3D, UCHL5, UCN, UGT1A1, UGT1A10, UGT1A3, UGT1A4, UGT1A5, UGT1A6, UGT1A7, UGT1A8, UGT1A9, UMODL1, URI1, USP14, USP6NL, UTP14A, UTP14C, UVSSA, VAV1, VAV2, VAV3, VCAN, VCP,
VEGFA, VIL1, VPS9D1, VRK3, VSIR, WAS, WASHC1, WASL, WBP11, WDR20, WDR4, WDR41, WDR48, WDR6, WDR81, WDR91, WDTC1, WFDC1, WFDC10A, WFDC10B, WFDC11, WFDC12, WFDC13, WFDC2, WFDC3,
WFDC5, WFDC6, WFDC8, WFDC9, WFIKKN1, WFIKKN2, WNK1, WNT11, WRNIP1, XIAP, XRCC4, XRCC5, YWHAB, YWHAE, YWHAG, ZEB2
